congenital diarrhea 6
Rattus norvegicus, Alliance of Genome Resources disease annotations

A congenital diarrhea characterized by mild, early-onset chronic diarrhea that has material basis in heterozygous mutation in the GUCY2C gene on chromosome 12p12.

Identifier: DOID:0060780
Synonyms: chronic diarrhea due to guanylate cyclase 2C overactivity; chronic diarrhoea due to guanylate cyclase 2C overactivity; congenital diarrhoea 6; DIAR6; diarrhea 6
Parent terms: is a autosomal dominant disease; is a congenital diarrhea
Evidence codes: IEA electronic annotation

Associated genes (1):
- Gucy2c (guanylate cyclase 2C): implicated via orthology, IEA based on GUCY2C (Hsa)
